Organism: Homo sapiens
Source: DSigDB
Evidence: kinase inhibitor profiling, MRC panel

Targets (8):
- IKBKB (inhibitor of nuclear factor kappa B kinase subunit beta): 6.0% of control activity at 1.00uM; 4.0% of control activity at 10.00uM
- MAPK15 (mitogen-activated protein kinase 15): 9.0% of control activity at 10.00uM
- CLK2 (CDC like kinase 2): 7.0% of control activity at 10.00uM
- JAK2 (Janus kinase 2): 4.0% of control activity at 10.00uM
- CDK2 (cyclin dependent kinase 2): 6.0% of control activity at 10.00uM
- PIM2 (Pim-2 proto-oncogene, serine/threonine kinase): 12.0% of control activity at 10.00uM
- RPS6KA3 (ribosomal protein S6 kinase A3): 11.0% of control activity at 10.00uM
- RPS6KA1 (ribosomal protein S6 kinase A1): 6.0% of control activity at 10.00uM

Compound: IKK-2 Inhibitor VIII
